Gene set: PMC9468827-Table1.XLSX-GSE180687-GSE180687-R-down
Species: Homo sapiens
Database: Enrichr library Rummagene signatures
Study: PMC9468827, GSE180687
Set type: gene sets mined from supplementary tables of open-access papers
Resource: https://rummagene.com/

Labelled down (204):
RAD51C SLC25A19 DDX18 TONSL EP300 SNRPGP15 EME2 GINS3 SLAIN1 SENP5 CDC25A TTC32 CCDC88C CPSF2 SLC4A1AP VPS72 RBM33 MTMR4 KLK1 NOXO1 OTUD5 SPECC1L GABPB1 SNX33 NT5C3B
HNRNPUL2 CYFIP2 SF3B6 KAT2B IRF2BP1 APEX1 TNRC18 SNRPD3 RASSF2 ZNRD2 TTLL5 PATZ1 CXXC5 FBXO31 RALGAPA1 LYSMD4 GEMIN7 DICER1 ITK PPP1R2P1 SLC16A1 PURA BCL11A RAMP1 SERP1
CNOT2 RTN4RL1 DHX30 AHSA1 NAA35 GIGYF2 DENND1C POGK PRP4K MTF2 GTPBP2 SNRPG GEMIN5 CD8B2 AMBRA1 BCL7C AP5B1 BHLHA15 PNKD ZBTB10 PIGF POLR3K ARID1A TECPR2 UBA6
FANCL RFX3 OGFOD1 WWC1 CHD4 UBAP2L PSME3 PCDH15 GPCPD1 CHCHD1 BEX3 GSPT2 METTL3 VSIG2 BORCS8-MEF2B INO80B PNISR GPATCH4 VPS29 PARP8 POLG2 RPL37 HIVEP2 MPHOSPH9 MBD6
ZNF148 RWDD4 TENM2 PPARGC1B DNAJC27 SP4 IRF3 CUL2 LZTFL1 KMT2D PPP1R2 BANF1 STAM2 LSM12 TNRC6A KLHDC4 ZBTB44 RIF1 CCSAP PPP1R2B SAT2 SLCO3A1 METTL22 CDC40 LTBP1
SLC38A9 SENP1 CHCHD4 PMS2 MYCBP TOMM7 CDK7 MEF2B MMAB MROH1 TELO2 NDUFV2 RPAP1 NPHP4 HNRNPA2B1 DDX50 ABCF3 GCNT2 PALB2 RNASEH2C WAPL NFATC2 ZBTB20 EYA3 DOCK2
PARP6 CHCHD10 PYURF ANP32CP CAPN15 CHD6 GOLGA1 VRK1 TYW3 FANCF LUC7L3 ST3GAL6 TEX10 IVD KBTBD8 ANP32A CYLD PKP3 PSMB3 PPHLN1 NUP43 NUP35 PANK2 MECP2 ZFP30
SASS6 KAT6A SLAMF1 MRPL35 POP1 SIPA1L1 PPARGC1A NPTX1 SGF29 LRRC14 BYSL TIMM10 CD8B ADAMDEC1 SRCAP TDRD5 CEP97 ZBTB40 SPP2 NPNT MED24 TTC5 LRBA WDR20 HELZ
DCUN1D4 DTYMK FCSK SLC12A3
